# folic acid transmembrane transporter activity

Organism: Gallus gallus
Source: Gene Ontology annotations
Aspect: molecular function
Evidence codes: IEA electronic annotation

Enables the transfer of folic acid (pteroylglutamic acid) from one side of a membrane to the other. Folic acid is widely distributed as a member of the vitamin B complex and is essential for the synthesis of purine and pyrimidines.

Genes annotated directly (2):
- SLC19A1 (solute carrier family 19 member 1): enables, IEA
- SLC46A1 (solute carrier family 46 member 1): enables, IEA

Identifier: GO:0008517
Synonyms: folate transmembrane transporter activity; folate transporter activity; vitamin B9 transporter activity; vitamin M transporter activity
Parent terms: is a dicarboxylic acid transmembrane transporter activity; is a modified amino acid transmembrane transporter activity; is a vitamin transmembrane transporter activity
Child terms with annotated genes: folate:monoatomic anion antiporter activity (1); folic acid:proton symporter activity (1)
